X-linked hyper-IgM syndrome
Homo sapiens, Orphanet rare diseases and associated genes

Identifier: ORPHA:101088
Parent terms: is a Rare immune disease with inflammatory bowel disease; is a Hyper-IgM syndrome with susceptibility to opportunistic infections

Associated genes (1):
- CD40LG (CD40 ligand): disease-causing germline mutation(s)
